Pathway: alanine biosynthesis
Species: Saccharomyces cerevisiae
Database: YeastCyc, ConsensusPathDB

Genes (2):
- ALT1 (alanine transaminase ALT1)
- ALT2 (alanine transaminase ALT2)
